Organism: Danio rerio
Source: Gene Ontology annotations
Aspect: biological process
Evidence codes: IBA biological aspect of ancestor; IEA electronic annotation; IGI genetic interaction; IMP mutant phenotype

Genes annotated directly (5):
- angptl3 (angiopoietin like 3): involved in, IBA; IEA
- angptl4 (angiopoietin like 4): involved in, IBA
- angptl8 (angiopoietin like 8): involved in, IEA; IBA
- spx (spexin hormone): involved in, IMP PMID:29116147
- yy1b (YY1 transcription factor b): acts upstream of or within, IGI with ZFIN:ZDB-GENO-130708-1, ZFIN:ZDB-MRPHLNO-130617-2 PMID:23416188

GO term: triglyceride homeostasis
Any process involved in the maintenance of an internal steady state of triglyceride within an organism or cell.
Identifier: GO:0070328
Synonyms: triacylglycerol homeostasis
Parent terms: is a acylglycerol homeostasis
